Organism: Homo sapiens
Source: ChEA3 tissue library, innate immunity
Content: genes co-expressed with the factor in samples of this tissue

Co-expressed genes (300):
ZNF321P, ZNF785, RP11-58E21.1, EYS, SPATA21, CATSPERG, ZNF490, RP3-449O17.1, SEC14L6, ARL17B, ZNF440, ICA1L, OPRD1, RDH16, ADGRD2, LRRC57, SLC2A11, C2orf81, GALR1, PLIN5, RP11-231P20.2, CCL28, ZNF726, PATJ, AC007326.1,
GPR83, TPD52L1, DSG3, ZNF493, AACS, GTF2IRD2, PCDHGA8, KCNA7, EFCAB3, ANKRD44, IZUMO2, EGFL8, MRPS17P1, AOPEP, SLC19A4P, CA6, ZNF626, TMEM116, ZNF766, DENND2C, PKD2L2, RPS2P45, MDM4, PDE6A, EML6,
SLC30A2, PCDHB11, ZNF844, ZNF429, NOS1, PLPP2, ANGPT2, ZNF383, AC016712.1, MANSC1, RP11-551L14.4, PIGL, HINFP, STMND1, TMEM105, SLC27A5, ACOXL, TSPAN10, DLEU1, ZNF843, SLC35D4, AMN1, SPIRE2, ADGRF1, ZNF850,
AL365202.1, USHBP1, POLN, C4BPB, TMEM213, TMEM17, ZNF492, RP11-307A17.2, RPS6P20, HSD17B2, PGCKA1, CH17-472G23.2, GABPB2, KIR3DX1, SLCO1A2, FAM153B, SFXN2, SPATA4, GTF2IP7, LRTOMT, ELAPOR1, EFCAB11, ZNF611, CAPS, OLA1P3,
P2RX5-TAX1BP3, ZRANB3, SCNN1A, RP11-111M22.2, FAM221A, DNAJC22, MPLKIP, LRRC74B, ZC3H12B, ZNF555, NWD1, FAM9B, PCDH11X, NRDE2, PDE4C, RFX5, SLC25A45, C6orf141, GNB5, ZNF549, CEP112, CA5B, ANAPC5, RP13-198D9.4, BPIFB1,
ZNF619, C5orf63, FSD2, CYP1A2, ZNF233, UVRAG, ZNF169, CTD-2554C21.2, RPL7P41, ZNF716, AGMAT, FAM153CP, RASSF6, LINC03042, FBXL18, TRPM6, RP11-333E13.4, CTD-2521M24.4, AL354828.2, RSKR, FOXL2NB, MRE11, TRMT10B, MYH7B, NANOG,
ASPA, CTD-2026D20.3, GUSBP2, RP11-294O2.1, ZNF891, TAMM41, RP11-44D5.1, CTB-159G17.4, ZFP42, MIXL1, RP11-216M21.1, SIGLEC8, MOGAT3, CDC20B, MYCBPAP, ZNF99, ZNF483, NXNL2, TRIM73, CEP104, PKD1L2, FUT6, PRR19, ZNF273, FUT2BP,
AL354828.1, ACTR3C, WHAMMP2, ACSM2B, RP11-217O12.1, MORN3, KHDC1, ABRAXAS1, TRIM58, SYDE2, LRRC36, PTGES3L, AL353662.1, ZNF527, CFAP97D1, ZNF583, SYCP1, PROM2, ZNF788P, NUP42, MOBP, DAPK2, MEIOC, A2ML1, ZNF70,
RP11-226E21.4, ROCK1P1, EFCAB6, ZNF426, IYD, CFAP221, ACAD11, ACSBG1, IHO1, HYKK, PABIR3, PRDM5, SLC22A25, PATE4, PDE7B, BCL2L15, SACK1F, PANO1, SLC25A16, SLC36A2, HHIP, ZNF789, CHP2, ZNF665, RP11-452D2.2,
LRRTM4, RPSAP36, TCF23, UNC13C, PCBD2, PDE11A, C8orf34, PPP1R13L, MS4A10, ZNF595, WDR31, AC111200.2, YAF2, RP11-153I24.5, ZNF37BP, CDH18, AC073333.1, RP11-77H9.1, KLB, PHYHD1, DAND5, ZNF208, ADAM29, RP11-583F2.1, ZNF329,
STRC, ELF3, LINC00680, CCDC198, ZNF90P3, PTPN3, SLC5A5, ALG14, SLC1A6, TYRO3, ZNF793, GRM6, ZNF829, SENP7, BTBD7P1, ZNF525, SCNN1G, ZNF396, LDHAL6A, ATG10, TMC7, ZNF486, SUZ12P1, ABHD18, XPNPEP3,
GLB1L3, ZNF568, FLJ42102, ZNF556, SLC60A1, CRYZL1, AICDA, GDPD1, GSG1, BCO2, RINL, RP11-2I17.1, CEP295, CDH3, TRIM72, ZNF839, SPINK9, SEPTIN7P2, TERB1, AC005086.1, SIMC1, DOCK8-AS1, PTCD3, AC110926.4, BMS1P4

Transcription factor: ZNF439 (zinc finger protein 439)
